Organism: Danio rerio
Source: FishEnrichr library GO Biological Process GeneRIF Predicted zscore
Set type: genes predicted for the term from their co-expression with genes already linked to it

Genes (92):
- alcama (activated leukocyte cell adhesion molecule a)
- hspb7 (heat shock protein family B (small) member 7)
- trim63a (tripartite motif containing 63a)
- egfl7 (EGF like domain multiple 7)
- msrb3 (methionine sulfoxide reductase B3)
- gsk3ba (glycogen synthase kinase 3 beta, genome duplicate a)
- mustn1b (musculoskeletal, embryonic nuclear protein 1b)
- rnf207b (ring finger protein 207b)
- mmp2 (matrix metallopeptidase 2)
- epas1b (endothelial PAS domain protein 1b)
- tie1 (tyrosine kinase with immunoglobulin-like and EGF-like domains 1)
- igfbp6b (insulin like growth factor binding protein 6b)
- actn2b (actinin, alpha 2b)
- zbtb4 (zinc finger and BTB domain containing 4)
- smad1 (SMAD family member 1)
- ccdc80 (coiled-coil domain containing 80)
- il4r.1 (interleukin 4 receptor, tandem duplicate 1)
- tmem88a (transmembrane protein 88 a)
- foxo4 (forkhead box O4)
- tbx5a (T-box transcription factor 5a)
- mcamb (melanoma cell adhesion molecule b)
- nppb (natriuretic peptide B)
- pgk1 (phosphoglycerate kinase 1)
- flt1 (fms related receptor tyrosine kinase 1)
- mical2a (microtubule associated monooxygenase, calponin and LIM domain containing 2a)
- vgll4b (vestigial-like family member 4b)
- nr2f2 (nuclear receptor subfamily 2, group F, member 2)
- macf1a (microtubule actin crosslinking factor 1a)
- lrrc39 (leucine rich repeat containing 39)
- cap2 (cyclase associated actin cytoskeleton regulatory protein 2)
- kank3 (KN motif and ankyrin repeat domains 3)
- f10 (coagulation factor X)
- ldb3a (LIM domain binding 3a)
- popdc2 (popeye domain cAMP effector 2)
- ltbp3 (latent transforming growth factor beta binding protein 3)
- rock2a (rho-associated, coiled-coil containing protein kinase 2a)
- gata5 (GATA binding protein 5)
- gapdh (glyceraldehyde-3-phosphate dehydrogenase)
- serpine1 (serpin peptidase inhibitor, clade E (nexin, plasminogen activator inhibitor type 1), member 1)
- gas6 (growth arrest specific 6)
- tgfb3 (transforming growth factor, beta 3)
- acvrl1 (activin A receptor like type 1)
- dusp6 (dual specificity phosphatase 6)
- vdac2 (voltage-dependent anion channel 2)
- myo1cb (myosin Ic, paralog b)
- itga5 (integrin subunit alpha 5)
- spry4 (sprouty homolog 4 (Drosophila))
- cdh2 (cadherin 2, type 1, N-cadherin (neuronal))
- tgfb2 (transforming growth factor, beta 2)
- ntn1b (netrin 1b)
- dtnba (dystrobrevin, beta a)
- myo18ab (myosin XVIIIA b)
- kcnh6a (potassium voltage-gated channel subfamily H member 6a)
- unc45b (unc-45 myosin chaperone B)
- gna12a (G protein subunit alpha 12a)
- igf2b (insulin like growth factor 2b)
- gata4 (GATA binding protein 4)
- kdr (kinase insert domain receptor (a type III receptor tyrosine kinase))
- tpm4a (tropomyosin 4a)
- adgra2 (adhesion G protein-coupled receptor A2)
- plod1a (procollagen-lysine, 2-oxoglutarate 5-dioxygenase 1a)
- mdka (midkine a)
- nkx2-5 (NK2 homeobox 5)
- cdh5 (cadherin 5)
- notch1b (notch receptor 1b)
- heg1 (heart development protein with EGF like domains 1)
- aqp8a.1 (aquaporin 8a, tandem duplicate 1)
- cav1 (caveolin 1)
- hspb11 (heat shock protein, alpha-crystallin-related, b11)
- bmp10 (bone morphogenetic protein 10)
- uqcrb (ubiquinol-cytochrome c reductase binding protein)
- jam3b (junctional adhesion molecule 3b)
- trpv4 (transient receptor potential cation channel, subfamily V, member 4)
- myo1ea (myosin IEa)
- actc2 (actin, alpha, cardiac muscle 2)
- meis1b (Meis homeobox 1 b)
- tnnt2a (troponin T type 2a (cardiac))
- smyd1b (SET and MYND domain containing 1b)
- mef2ca (myocyte enhancer factor 2ca)
- eng (endoglin)
- itgb1a (integrin subunit beta 1a)
- slit3 (slit homolog 3 (Drosophila))
- kdrl (kinase insert domain receptor like)
- zeb1b (zinc finger E-box binding homeobox 1b)
- msna (moesin a)
- hspg2 (heparan sulfate proteoglycan 2)
- popdc1 (popeye domain cAMP effector 1)
- tbx20 (T-box transcription factor 20)
- ppp2r3a (protein phosphatase 2, regulatory subunit B'', alpha)
- vclb (vinculin b)
- il6st (interleukin 6 cytokine family signal transduce)
- myh10 (myosin, heavy chain 10, non-muscle)

Gene list: atrioventricular canal development (GO:0036302)
